Organism: Homo sapiens
Source: DGIdb

Targets (4):
- CYP1A2 (cytochrome P450 family 1 subfamily A member 2): DTC
- CYP2D6 (cytochrome P450 family 2 subfamily D member 6 (gene/pseudogene)): DTC
- IDH1 (isocitrate dehydrogenase (NADP(+)) 1): DTC
- XBP1 (X-box binding protein 1): DTC

Compound: GNF-PF-1859
